# TRIAZOLOPYRIMIDINE

Organism: Homo sapiens
Source: DSigDB
Evidence: text mining of abstracts

Genes named with it (1):
- DHODH (dihydroorotate dehydrogenase (quinone)): PMID 23382788, 22877245, 21696174, 21696174, 21517059, 24801997
